Kinase: MAP2K2 (mitogen-activated protein kinase kinase 2)
Species: Homo sapiens
Database: KEA3, PhosphoNetworks.rawKSI library
Content: substrates found on protein microarrays (PhosphoNetworks)

Substrates (28):
CHIC2 CSRP3 DCP1A E2F7 EIF4A2 EIF4B FOXN3 GPBP1L1 HSF1 KHDRBS2 MAGEA12 MDFI MTA1 NEK3 NFATC4 NXF3 PAGE4 PDS5A PPP2R1B RBM17 RFC5 RPS6KA2 RUNX1T1 SOX10 TERF1
TERF2IP UHMK1 XPA
